# hyphal tip

Organism: Homo sapiens
Source: Harmonizome dataset COMPARTMENTS Text-mining Protein Localization Evidence Scores
Set type: cellular component
Association: protein-cellular component associations from automated text-mining of biomedical literature
Measurement: association by text-mining

The end, or tip, of a fungal hypha, where polarized growth occurs during hyphal elongation. (Gene Ontology, GO_0001411)

Genes (67):
STK38, FMN1, PAFAH1B1, MOB2, LIN9, MYBL1, RAB40AL, COPA, ZNF85, DNAH12, DNAH14, STK38L, DNAH5, DYNC1H1, DCTN1, DNAH9, PDZD2, CDC42, EXOC2, PSG5, TBCD, PLAGL2, MAP4K2, SFTPA2, ARHGAP1,
WAS, DFFB, NBPF8, SHD, SLC20A2, PPAN, CLIP1, EXOC5, TUBA1A, SFTPA1, IFT122, ACP3, SEC63, THOP1, TRIP10, ARHGAP18, STARD13, NBPF10, CXCL2, WASL, STOM, KIF1A, CKAP5, SKAP2, AHSG,
EXOC3, MYO5A, UGCG, CARS1, AGA, PLTP, SRI, PLS1, NELFCD, NME1-NME2, ADSL, MMD, NSF, ULK1, UGP2, FES, CENPE
